pralatrexate
Homo sapiens, DrugCentral

Targets (4):
- DHFR (dihydrofolate reductase): inhibitor; mechanism of action; pKi 7.35; enzyme
- FOLR1 (folate receptor alpha): pIC50 6.78; membrane receptor
- SLC19A1 (solute carrier family 19 member 1): pIC50 9.16; transporter
- SLC46A1 (solute carrier family 46 member 1): pIC50 7.24; transporter
